cell periphery
Macaca mulatta, Gene Ontology annotations

The broad region around and including the plasma membrane of a cell, encompassing the cell cortex (inside the cell), the plasma membrane, and any external encapsulating structures.

Identifier: GO:0071944
Parent terms: is a cellular anatomical structure
Child terms with annotated genes: plasma membrane (4797); cell cortex (255)
Aspect: cellular component
Further genes annotated only to more specific terms: 4819
Evidence codes: IBA biological aspect of ancestor; IEA electronic annotation; ISS sequence or structural similarity

Genes annotated directly (8):
- MYO1B (myosin IB): located in, ISS
- SMPD2 (sphingomyelin phosphodiesterase 2): is active in, IBA
- ITGB1BP1 (integrin subunit beta 1 binding protein 1): located in, IEA | is active in, IBA
- THSD1 (thrombospondin type 1 domain containing 1): is active in, IBA
- ADIPOQ (adiponectin, C1Q and collagen domain containing): located in, ISS
- CLU (clusterin): colocalizes with, IEA
- SNORC (secondary ossification center associated regulator of chondrocyte maturation): is active in, IBA | located in, IEA
- CIB2 (calcium and integrin binding family member 2): is active in, IBA

Genes annotated directly: located in, IEA (71):
ACTG2, ANK1, ANK2, ARHGEF5, AXIN1, CD34, CD36, CDC42, CDH5, CHRNA2, CIB1, CLDN12, CORO1B, CTNNB1, CTTN, DBN1, DBNL, DLG4, EPB42, EXOC2, EXOC8, EZR, FBLIM1, FERMT1, FYN,
GAP43, GNA14, GNA15, HFE, ICAM2, INHBB, ITCH, ITGA3, KDR, KRT19, LYVE1, MAGI1, MARK2, MPP1, MR1, MSN, NDST1, NHERF1, NKD2, NOTCH1, NOX4, ODAM, ORAI1, PECAM1, PHB2,
PLEKHH2, PRKCE, PTPRC, RAC3, RDX, RHOA, SLC12A2, SLC12A5, SLC1A1, SLC1A3, SLC24A3, SLC24A4, SLC2A13, SLC8A1, SLITRK6, SMOC2, TACR1, TSPAN18, TUBB3, UBE2D4, VANGL2

Genes annotated directly: is active in, IEA (5):
- CD2AP (CD2 associated protein)
- NPHS1 (NPHS1 adhesion molecule, nephrin)
- NPHS2 (NPHS2 stomatin family member, podocin)
- PLEC (plectin)
- TOMM20 (translocase of outer mitochondrial membrane 20)
